# GO0051346 negative regulation of hydrolase activity

Organism: Homo sapiens
Source: miEAA, miRWalk GO mature

microRNAs (5):
hsa-miR-155-5p, hsa-miR-324-3p, hsa-miR-335-5p, hsa-miR-615-3p, hsa-miR-877-5p
